Organism: Xenopus laevis
Source: Gene Ontology annotations
Aspect: molecular function
Evidence codes: IC inferred by curator; IEA electronic annotation; IPI physical interaction; ISO sequence orthology; ISS sequence or structural similarity; TAS traceable author statement

Genes annotated directly (12):
- apcdd1.L (adenomatosis polyposis coli down-regulated 1 L homeolog): enables, IEA; ISS
- cer1.S (cerberus 1, DAN family BMP antagonist S homeolog): enables, IPI with wnt8a.L PMID:10067895
- frzb2.L (frizzled related protein 2 L homeolog): enables, IPI with wnt11b.L PMID:16274967
- fzd3.L (frizzled class receptor 3 L homeolog): enables, IC (occurs in extracellular region; has input wnt4.L) PMID:28427856
- fzd4.S (frizzled class receptor 4 S homeolog): enables, ISO PMID:11044615
- fzd7.L (frizzled class receptor 7 L homeolog): enables, IPI with wnt11b.L PMID:10862746; IPI with wnt11b.L PMID:16274967
- fzd7.S (frizzled class receptor 7 S homeolog): enables, ISS
- ryk.L (receptor like tyrosine kinase L homeolog): enables, IPI with wnt11b.L PMID:18809723
- ryk.S (receptor like tyrosine kinase S homeolog): enables, TAS PMID:20004982
- sfrp5.L (secreted frizzled-related protein 5 L homeolog): enables, IPI with wnt5a.S PMID:18981481; IPI with wnt11b.L PMID:18981481
- tdgf1.3.L (teratocarcinoma-derived growth factor 1 L homeolog): enables, IPI with wnt11b.L PMID:15797385
- wnt11b.L (wingless-type MMTV integration site family, member 11B L homeolog): enables, IPI with wnt5a.S PMID:18927149; IPI with wnt5a.S PMID:19747829

Genes annotated directly: enables, IEA (7):
- wls.L (wntless Wnt ligand secretion mediator L homeolog)
- apcdd1l.S (adenomatosis polyposis coli down-regulated 1-like S homeolog)
- fzd5.L (frizzled class receptor 5 L homeolog)
- lrp6.L (LDL receptor related protein 6 L homeolog)
- lrp5.L (LDL receptor related protein 5 L homeolog)
- wls.S (wntless Wnt ligand secretion mediator S homeolog)
- apcdd1.S (adenomatosis polyposis coli down-regulated 1 S homeolog)

GO term: Wnt-protein binding
Binding to a Wnt-protein, a secreted growth factor involved in signaling.
Identifier: GO:0017147
Parent terms: is a protein binding
